snRNA binding
Candida albicans SC5314, Gene Ontology annotations

Binding to a small nuclear RNA (snRNA).

Identifier: GO:0017069
Synonyms: small nuclear RNA binding
Parent terms: is a RNA binding
Child terms with annotated genes: U6 snRNA binding (4); snRNA modification guide activity (1); U1 snRNA binding (2); U2 snRNA binding (10); U4 snRNA binding (1); U5 snRNA binding (1)
Aspect: molecular function
Evidence codes: IBA biological aspect of ancestor

Genes annotated directly (1):
- CAALFM_C105220CA (uncharacterized protein): enables, IBA

Further genes annotated to more specific terms (17):
LSM6 CAALFM_C111280WA SNP3 SNU114 CAALFM_C502810WA LSM7 CAALFM_C300660WA SNP1 LSM5 SMX4 CAALFM_C108890CA SNR52 CAALFM_C305940CA LEA1 PRP4 CAALFM_C210810WA LSM4
